Gene set: multienzyme-complexes
Species: Homo sapiens
Database: Harmonizome dataset Phosphosite Textmining Biological Term Annotations
Set type: biological term
Association: protein-biological term associations by occurrence of biological term in abstracts of publications describing phosphosite on protein
Measurement: association by text-mining

Genes (130):
- SPRY2 (sprouty RTK signaling antagonist 2)
- UBXN1 (UBX domain protein 1)
- MYOD1 (myogenic differentiation 1)
- PTEN (phosphatase and tensin homolog)
- STAT3 (signal transducer and activator of transcription 3)
- RAP1GAP (RAP1 GTPase activating protein)
- EIF2S1 (eukaryotic translation initiation factor 2 subunit alpha)
- CSNK1E (casein kinase 1 epsilon)
- TAL1 (TAL bHLH transcription factor 1, erythroid differentiation factor)
- TNNI3 (troponin I3, cardiac type)
- ORC2 (origin recognition complex subunit 2)
- CDK9 (cyclin dependent kinase 9)
- PRKAB1 (protein kinase AMP-activated non-catalytic subunit beta 1)
- ATIC (5-aminoimidazole-4-carboxamide ribonucleotide formyltransferase/IMP cyclohydrolase)
- MDM2 (MDM2 proto-oncogene)
- EIF4EBP1 (eukaryotic translation initiation factor 4E binding protein 1)
- CREB1 (cAMP responsive element binding protein 1)
- AKT1 (AKT serine/threonine kinase 1)
- INSR (insulin receptor)
- AURKA (aurora kinase A)
- DVL2 (dishevelled segment polarity protein 2)
- FUS (FUS DNA/RNA binding protein)
- GSK3B (glycogen synthase kinase 3 beta)
- GNE (glucosamine (UDP-N-acetyl)-2-epimerase/N-acetylmannosamine kinase)
- SLC12A1 (solute carrier family 12 member 1)
- PDPK1 (3-phosphoinositide dependent protein kinase 1)
- IRS1 (insulin receptor substrate 1)
- IRF3 (interferon regulatory factor 3)
- MTOR (mechanistic target of rapamycin kinase)
- CAD (carbamoyl-phosphate synthetase 2, aspartate transcarbamylase, and dihydroorotase)
- RPS6 (ribosomal protein S6)
- RAF1 (Raf-1 proto-oncogene, serine/threonine kinase)
- CDKN1C (cyclin dependent kinase inhibitor 1C)
- VASP (vasodilator stimulated phosphoprotein)
- NTRK1 (neurotrophic receptor tyrosine kinase 1)
- NFKB1 (nuclear factor kappa B subunit 1)
- PLN (phospholamban)
- PIK3R1 (phosphoinositide-3-kinase regulatory subunit 1)
- ENPP2 (ectonucleotide pyrophosphatase/phosphodiesterase 2)
- DUSP1 (dual specificity phosphatase 1)
- MAP3K5 (mitogen-activated protein kinase kinase kinase 5)
- JAK2 (Janus kinase 2)
- PFKFB3 (6-phosphofructo-2-kinase/fructose-2,6-biphosphatase 3)
- BCL2 (BCL2 apoptosis regulator)
- ZNF692 (zinc finger protein 692)
- BCKDHA (branched chain keto acid dehydrogenase E1 subunit alpha)
- PPP1R3C (protein phosphatase 1 regulatory subunit 3C)
- RBL2 (RB transcriptional corepressor like 2)
- RPS6KA1 (ribosomal protein S6 kinase A1)
- MAPK9 (mitogen-activated protein kinase 9)
- MAPK8 (mitogen-activated protein kinase 8)
- PAM (peptidylglycine alpha-amidating monooxygenase)
- RELB (RELB proto-oncogene, NF-kB subunit)
- FOXO3 (forkhead box O3)
- HMGCR (3-hydroxy-3-methylglutaryl-CoA reductase)
- IKBKB (inhibitor of nuclear factor kappa B kinase subunit beta)
- RPTOR (regulatory associated protein of MTOR complex 1)
- CRTC2 (CREB regulated transcription coactivator 2)
- HNF4A (hepatocyte nuclear factor 4 alpha)
- CCND1 (cyclin D1)
- PPARG (peroxisome proliferator activated receptor gamma)
- RAB24 (RAB24, member RAS oncogene family)
- ATM (ATM serine/threonine kinase)
- NOS3 (nitric oxide synthase 3)
- NR3C1 (nuclear receptor subfamily 3 group C member 1)
- MITF (melanocyte inducing transcription factor)
- MAP2K1 (mitogen-activated protein kinase kinase 1)
- RPS6KB1 (ribosomal protein S6 kinase B1)
- PGR (progesterone receptor)
- KPNA2 (karyopherin subunit alpha 2)
- CCND3 (cyclin D3)
- TP53 (tumor protein p53)
- PSMA3 (proteasome 20S subunit alpha 3)
- HDAC5 (histone deacetylase 5)
- PFKFB2 (6-phosphofructo-2-kinase/fructose-2,6-biphosphatase 2)
- NUAK1 (NUAK family kinase 1)
- EEF2 (eukaryotic translation elongation factor 2)
- FOS (Fos proto-oncogene, AP-1 transcription factor subunit)
- PRKCZ (protein kinase C zeta)
- CSNK2B (casein kinase 2 beta)
- POLR2A (RNA polymerase II subunit A)
- SNAI1 (snail family transcriptional repressor 1)
- RNF7 (ring finger protein 7)
- EP300 (EP300 lysine acetyltransferase)
- BCL6 (BCL6 transcription repressor)
- ORC1 (origin recognition complex subunit 1)
- PPARGC1A (PPARG coactivator 1 alpha)
- PRKAA1 (protein kinase AMP-activated catalytic subunit alpha 1)
- GYS1 (glycogen synthase 1)
- MAPK1 (mitogen-activated protein kinase 1)
- GSK3A (glycogen synthase kinase 3 alpha)
- BCL2L11 (BCL2 like 11)
- XIAP (X-linked inhibitor of apoptosis)
- BLVRA (biliverdin reductase A)
- EPOR (erythropoietin receptor)
- RAG2 (recombination activating 2)
- H1-1 (H1.1 linker histone, cluster member)
- EIF4E (eukaryotic translation initiation factor 4E)
- PFKFB1 (6-phosphofructo-2-kinase/fructose-2,6-biphosphatase 1)
- NOS1 (nitric oxide synthase 1)
- MAPK14 (mitogen-activated protein kinase 14)
- CTNNB1 (catenin beta 1)
- STAT1 (signal transducer and activator of transcription 1)
- LIPE (lipase E, hormone sensitive type)
- PSMA2 (proteasome 20S subunit alpha 2)
- CAMK4 (calcium/calmodulin dependent protein kinase IV)
- FOXO1 (forkhead box O1)
- MYC (MYC proto-oncogene, bHLH transcription factor)
- PTPN11 (protein tyrosine phosphatase non-receptor type 11)
- CCNE2 (cyclin E2)
- PRKAB2 (protein kinase AMP-activated non-catalytic subunit beta 2)
- CAT (catalase)
- TSC2 (TSC complex subunit 2)
- IRS2 (insulin receptor substrate 2)
- PPARA (peroxisome proliferator activated receptor alpha)
- TBC1D1 (TBC1 domain family member 1)
- NCF1 (neutrophil cytosolic factor 1)
- PIK3C2A (phosphatidylinositol-4-phosphate 3-kinase catalytic subunit type 2 alpha)
- ESRRG (estrogen related receptor gamma)
- LEPR (leptin receptor)
- PRKAA2 (protein kinase AMP-activated catalytic subunit alpha 2)
- STK11 (serine/threonine kinase 11)
- CDKN1B (cyclin dependent kinase inhibitor 1B)
- MYL12B (myosin light chain 12B)
- NFKBIA (NFKB inhibitor alpha)
- ACACA (acetyl-CoA carboxylase alpha)
- MAPK3 (mitogen-activated protein kinase 3)
- ACACB (acetyl-CoA carboxylase beta)
- EEF2K (eukaryotic elongation factor 2 kinase)
- CEBPA (CCAAT enhancer binding protein alpha)
